# cerebrovascular disease

Organism: Homo sapiens
Source: DISEASES (Jensen lab), experiments channel; confidence from 1 to 5

An vascular disease that is characterized by dysfunction of the blood vessels supplying the brain.

Genes annotated directly: confidence 2, TIGA (50):
CCDC141, VAMP4, PLG, SEC24C, NEURL1, CAV2, MYO1A, LRP1, AGAP5, MYOCOS, FKBP7, WNT8A, CYB5R1, KCNJ1, LPA, PLEKHA3, MYOG, PKD2L2, PJVK, PRKRA, ADIPOR1, MYOZ1, ZFHX3, PPFIA4, SYNPO2L,
FLI1, NAB2, TTN, MYOC, STAT6, TBX5, TMEM183A, FAM13B, NEMP1, SH3PXD2A, ADORA1, TWIST1, CAV1, NBEAL1, PRRC2C, SYNE2, HDAC9, USP54, NME5, PITX2, NXPH4, SHMT2, AOPEP, ESR2, CYP20A1

Genes annotated directly: confidence 1, TIGA (258):
ASIC3, SH2B3, SURF4, UNC45A, GJA8, PMF1, FLAD1, XKR5, IGF1R, CPNE5, ARMS2, RSBN1L, ABCG8, NSUN6, MYBPC3, PLRG1, FURIN, PAN3, ABCG5, SWAP70, PSMC3, MXD1, NLGN2, KCNJ6, JCAD,
LRAT, LRPPRC, ATG9B, MADD, CYP4V2, HCN4, OSBPL9, SLC25A44, KIAA1755, USP34, JPH3, NOXO1, FAM117B, ICA1L, DEFA1, SENP3, KLKB1, PLEKHH2, SUPT3H, FLT1, LRRC37A2, EPB41L3, STC2, FN1, CCDC136,
ABCB8, BPI, AMFR, AOC1, CH25H, FES, PLEKHA1, RPRD1B, MPDU1, KCP, CTPS1, NTHL1, SERPINA10, NHERF2, CDKN1A, FOXF2, CDC5L, EIF4A1, TNFSF12, MMP12, MSRB1, DEFA4, RBM20, NR2C2, GOSR2,
ARNT2, KCNN2, SURF1, APOC4, FASTK, TDRD10, SLFNL1, TOMM40, PBXIP1, SLCO1B7, WIPF1, SLCO1B1, TMEM102, SHE, ZBTB4, LMNA, BNIP1, BLM, PRDM16, SURF2, TRIM36, SHC1, MMP13, COL4A2, RPL7A,
ATXN2, GFER, KCNN3, MEIOB, NECTIN2, SPI1, SERPINA9, ZCCHC14, FGF11, SVIL, RUNX1, CDK5, FOXQ1, ANXA4, GNAO1, KCNH2, POLR2A, AGAP3, RAPSN, CELF1, RCCD1, SEMA4A, BBIP1, ZBTB14, NKX2-5,
DMBT1, FGD5, WDR12, MAN2A2, RPRML, ANK2, SERPINA11, SCMH1, GARIN1A, FXR2, OBP2B, SPEM3, TMEM79, TBL3, PMVK, NDUFB10, ASPRV1, CACNB2, RNF151, DYRK1A, HTRA1, PDCD4, IFIT3, CAMK2D, REC114,
F11, CLPTM1, SOX15, GARIN1B, FAF1, PAQR6, APOC2, SPEM1, APOC1, TGM2, WNT9B, RBM39, CDKN2C, PYGO2, VHLL, RAB44, CLIC6, CCT3, HDDC3, CHRNB1, COL4A1, SURF6, STN1, STKLD1, LRMDA,
HS3ST6, CHRNA1, SLC35G6, FGG, NINJ2, DAB1, GJA5, PRC1, LIPA, TSPAN2, TSHB, GLMP, RFLNA, SPMIP1, CARF, SBF2, SPEM2, SLC39A13, APOE, SNRNP27, NOS3, IL6R, SLCO1A2, PTK2, BRAP,
ARSJ, RPL3L, ULK4, CALU, MED22, PHTF2, RPS2, DEMA1, TMUB1, NPW, NEO1, FGA, SERPINA1, DEFA6, ATP6V1F, DEFB1, SLC4A2, DENND3, SYNGR3, DCAF12L2, SRSF3, ATP8B2, PTCH1, ATP1B2, FLNC,
ZNF474, ASB3, CD68, OPN1SW, ARHGEF16, PRRX1, BCAM, CKS1B, SHBG, GMCL1, SNCAIP, DYNC2LI1, SAT2, PHF20, IFIT2, FGB, NCOR2, ATIC, ZNF598, FILIP1, TSC2, SMG5, TMEM60, EPS15, RELB,
ACAD10, TNFSF13, SERPINA6, WNK1, GORAB, MMP3, SLC39A12, BGLAP

Further genes annotated to more specific terms (188):
HLA-DRB1, FERD3L, DPM3, RPEL1, RIN2, LAMP1, GP1BA, DUT, RNF144A, CDKN2A, CFDP1, MYEOV, C22orf42, ZNF541, SLC2A3, IFITM1, BCAR1, NOC3L, WDR81, CLK2, ARPC5L, CHRNA3, COPS5, GLTPD2, SLC22A5,
SLC43A2, CNNM2, SLC8A2, PRDM2, BOLL, FHIT, SPAG7, LINGO2, RNF167, PGGHG, GALNT4, SLC25A11, SPCS3, RFTN2, KANK2, POLR1F, PARN, IFITM2, RP1, HLA-DRB5, MCMDC2, IFITM5, OLFML2A, CTRB1, FBN1,
TCF24, WASHC3, MTX1, DSCAM, NDUFA10, SLC50A1, IRF1, FMO4, NAPA, ZNF746, CTRB2, TMEM170A, SLC2A14, MEIS3, SLC22A4, CLEC4C, LDLR, TSTD2, PLD2, CAMTA2, CDKN2B, CD163L1, THBS3, ARHGAP32, HLA-DQB2,
SIRT3, TRPM2, WDR38, UFL1, PFN1, SLC5A4, SGK3, ZNF777, GRTP1, EDNRA, SPC24, KAZN, NT5C2, SUSD1, PCID2, IREB2, VEZT, RIC8A, CCDC71L, PITPNA, RFPL2, VEGFC, PTPRG, NDUFA12, ATP2B1,
NR2C1, INA, KCNJ5, RUSC1, FMO1, CIMAP1A, PDLIM4, SCGB1C1, TSBP1, MARS2, ENO3, CCDC171, KRTCAP2, TP53AIP1, SCAMP3, BTNL2, CHRNA5, ANKRD44, NANOGNB, PPP1R42, ACSM4, SMARCA4, HLA-DQA2, POC1B, IFITM3,
FDPS, DMRTA1, HLA-DRA, PRPF8, FGD6, TSPEAR, GBA1, RPL35, PLCE1, AS3MT, HLA-DOB, NR6A1, DRAM1, STARD13, VMO1, CUL4A, SCARF1, KCNJ5-AS1, PIK3CG, P4HA2, CD163, NANOG, MTMR3, LRRC3, PCSK2,
SF3B1, PDCD1, RILP, SLC47A1, RTP5, NLRP6, ENTREP3, MUC1, LINC03041, KRTAP10-1, FHL5, PSMD13, BORCS7, PSMB6, HLA-DQA1, TM4SF5, SLC24A3, KPTN, SOX17, CHST6, GOLGA1, C17orf107, MINK1, PLCL1, DYNLRB2,
BET1L, HCN3, KL, PSMA4, TDRD7, TRIM46, HYKK, TLCD2, TMOD1, CHRNE, PKLR, KRTAP10-2, BFSP1

Identifier: DOID:6713
Synonyms: brain vascular disorder; brain vascular disorders; cerebrovascular diseases; cerebrovascular disorder; cerebrovascular disorders; cerebrovascular insufficiencies
Parent terms: is a vascular disease; is a brain disease
Child terms with annotated genes: intracranial arterial disease (173); carotid artery disease (13); central nervous system vasculitis (14)
